# clozapine

Organism: Homo sapiens
Source: DSigDB
Evidence: PubChem bioassay activity

Targets (26):
- AR (androgen receptor): AR Potency (uM) 28.7255 uM
- CBX1 (chromobox 1): Potency 79.4328 uM
- CHRM1 (cholinergic receptor muscarinic 1)
- CHRM4 (cholinergic receptor muscarinic 4)
- CHRM5 (cholinergic receptor muscarinic 5)
- CYP1A2 (cytochrome P450 family 1 subfamily A member 2)
- DRD1 (dopamine receptor D1): Potency 0.631 uM
- DRD2 (dopamine receptor D2)
- DRD3 (dopamine receptor D3)
- HTR1A (5-hydroxytryptamine receptor 1A)
- HTR1B (5-hydroxytryptamine receptor 1B)
- HTR1D (5-hydroxytryptamine receptor 1D)
- HTR1E (5-hydroxytryptamine receptor 1E)
- HTR1F (5-hydroxytryptamine receptor 1F)
- HTR2A (5-hydroxytryptamine receptor 2A)
- HTR2B (5-hydroxytryptamine receptor 2B)
- HTR2C (5-hydroxytryptamine receptor 2C)
- HTR5A (5-hydroxytryptamine receptor 5A)
- HTR6 (5-hydroxytryptamine receptor 6)
- HTR7 (5-hydroxytryptamine receptor 7)
- MAPT (microtubule associated protein tau)
- NR3C1 (nuclear receptor subfamily 3 group C member 1)
- POLI (DNA polymerase iota): Potency 79.4328 uM
- PPARG (peroxisome proliferator activated receptor gamma)
- RGS4 (regulator of G protein signaling 4)
- TDP1 (tyrosyl-DNA phosphodiesterase 1): Potency 16.3601 uM; Potency 18.8375 uM; Potency 23.715 uM
